# DMAT

Organism: Homo sapiens
Source: Probes & Drugs

Targets (27):
- BLM (BLM RecQ like helicase): biochemical pActivity 4.2
- CCNA1 (cyclin A1): biochemical pActivity 5.62
- CCNA2 (cyclin A2): biochemical pActivity 5.62
- CDK2 (cyclin dependent kinase 2): biochemical pActivity 5.62
- CSNK2A1 (casein kinase 2 alpha 1): biochemical pActivity 6.3
- CSNK2A2 (casein kinase 2 alpha 2): biochemical pActivity 6.3
- CSNK2A3 (casein kinase 2 alpha 3): biochemical pActivity 7.12
- CSNK2B (casein kinase 2 beta): biochemical pActivity 6.3
- CYP3A4 (cytochrome P450 family 3 subfamily A member 4): biochemical pActivity 4.7
- DYRK1A (dual specificity tyrosine phosphorylation regulated kinase 1A): inhibitor; biochemical pActivity 6.66
- DYRK2 (dual specificity tyrosine phosphorylation regulated kinase 2): inhibitor
- FTL (ferritin light chain): biochemical pActivity 4.55
- GMNN (geminin DNA replication inhibitor): biochemical pActivity 4.95
- KMT2A (lysine methyltransferase 2A): biochemical pActivity 4.9
- LMNA (lamin A/C): biochemical pActivity 5.78
- MAP2K1 (mitogen-activated protein kinase kinase 1): biochemical pActivity 4.98
- MAPK1 (mitogen-activated protein kinase 1): biochemical pActivity 4.4
- MAPT (microtubule associated protein tau): biochemical pActivity 5.05
- MEN1 (menin 1): biochemical pActivity 4.9
- MTOR (mechanistic target of rapamycin kinase): cellular pActivity 5.16
- NFKB1 (nuclear factor kappa B subunit 1): biochemical pActivity 6.3
- NFO: biochemical pActivity 5.55
- NQO2 (N-ribosyldihydronicotinamide:quinone dehydrogenase 2): biochemical pActivity 6.88
- PMP22 (peripheral myelin protein 22): biochemical pActivity 4.37
- RPS6KA1 (ribosomal protein S6 kinase A1): biochemical pActivity 4.99
- SGK1 (serum/glucocorticoid regulated kinase 1): biochemical pActivity 5.45
- THPO (thrombopoietin): biochemical pActivity 5.9
